FD223
Homo sapiens, Probes & Drugs

Targets (6):
- PIK3CA (phosphatidylinositol-4,5-bisphosphate 3-kinase catalytic subunit alpha): biochemical pActivity 7.29
- MTOR (mechanistic target of rapamycin kinase): biochemical pActivity 7.49
- PIK3CD (phosphatidylinositol-4,5-bisphosphate 3-kinase catalytic subunit delta): biochemical pActivity 9.0
- PIK3R1 (phosphoinositide-3-kinase regulatory subunit 1): biochemical pActivity 7.29
- PIK3CB (phosphatidylinositol-4,5-bisphosphate 3-kinase catalytic subunit beta): biochemical pActivity 7.54
- PIK3CG (phosphatidylinositol-4,5-bisphosphate 3-kinase catalytic subunit gamma): biochemical pActivity 7.43
